Organism: Homo sapiens
Source: Human Phenotype Ontology gene annotations

Genes with this phenotype in their diseases (1):
- NECTIN1 (nectin cell adhesion molecule 1): cleft lip/palate-ectodermal dysplasia syndrome (OMIM:225060)

Phenotype: Progressive hypotrichosis
Progressively reduced or lacking hair growth.
Identifier: HP:0002296
Parent terms: is a Sparse hair
